Organism: Saccharomyces cerevisiae S288C
Source: Gene Ontology annotations
Aspect: biological process
Evidence codes: IMP mutant phenotype

Genes annotated directly (3):
- ASR1 (ubiquitin-protein ligase ASR1): involved in, IMP PMID:15117954
- ETP1 (Etp1p): involved in, IMP PMID:19416103
- MIG3 (Mig3p): involved in, IMP PMID:23275883

Further genes annotated to more specific terms (5):
ADR1, UFD2, MSN2, ZNF1, MSN4

GO term: response to ethanol
Any process that results in a change in state or activity of a cell or an organism (in terms of movement, secretion, enzyme production, gene expression, etc.) as a result of an ethanol stimulus.
Identifier: GO:0045471
Parent terms: is a response to alcohol
Child terms with annotated genes: cellular response to ethanol (5)
